# regulation of microtubule polymerization or depolymerization

Organism: Caenorhabditis elegans
Source: Gene Ontology annotations
Aspect: biological process
Evidence codes: IBA biological aspect of ancestor; IEA electronic annotation

Any process that modulates the frequency, rate or extent of microtubule polymerization or depolymerization by the addition or removal of tubulin heterodimers from a microtubule.

Genes annotated directly (1):
- cls-1 (Protein CLASP-1): involved in, IEA

Genes annotated directly: involved in, IBA (4):
ebp-1, ebp-2, ebp-3, ska-1

Further genes annotated to more specific terms (19):
unc-33, apr-1, ced-10, atx-2, unc-6, maph-1.2, ptrn-1, zyg-8, maph-1.1, maph-1.3, klp-7, spc-1, mig-2, tac-1, exc-6, unc-5, spas-1, unc-44, ndc-80

Identifier: GO:0031110
Parent terms: is a regulation of microtubule cytoskeleton organization
Regulates: regulates microtubule polymerization or depolymerization
Child terms with annotated genes: negative regulation of microtubule polymerization or depolymerization (14); positive regulation of microtubule polymerization or depolymerization (2); regulation of microtubule polymerization (11); regulation of microtubule depolymerization (11)
